# spinocerebellar ataxia 13

Organism: Rattus norvegicus
Source: Alliance of Genome Resources disease annotations
Evidence codes: IEA electronic annotation

An autosomal dominant cerebellar ataxia that is characterized by developmental delay, ataxia, myoclinic jerks, dysarthria, dysphagia and seizure, and has material basis in mutation in the KCNC3 gene.

Associated genes (1):
- Kcnc3 (potassium voltage-gated channel subfamily C member 3): implicated via orthology, IEA based on KCNC3 (Hsa)

Identifier: DOID:0050963
Synonyms: autosomal dominant cerebellar ataxia with mental retardation; KCNC3-related condition; SCA13; spinocerebellar ataxia type 13
Parent terms: is a autosomal dominant cerebellar ataxia
